# OLIG3 (oligodendrocyte transcription factor 3)

Organism: Homo sapiens
Source: ChEA3 tissue library, lung
Content: genes co-expressed with the factor in samples of this tissue

Co-expressed genes (300):
NUP58P1, MTND5P34, AC005539.2, HMGB3P15, RP11-500M10.1, GABRR3, CTAGE14P, VN1R5, RP11-307E17.9, TMCO5A, SALL4P6, ANKRD26P3, OR10AG1, RP11-377H23.1, KLHL40, SPATA31D2P, FSHB, OR4F6, RP11-1360M22.2, AC062022.1, ASNSP6, TOPAZ1, ZNF402P, OR10V1, CH17-13I23.1,
RBMY2BP, OR5T1, MBL2, OR2J2, RP11-759A9.2, FSCB, OR10C1, SEMG2, RP4-630J13.1, MTCO2P18, CTD-2299I21.1, OR2W1, LARP1BP3, AC006499.1, PRAMEF5, GRK7, MTCO2P9, RP11-457P14.6, TRIM53BP, OR51S1, SPMIP7, CABS1, GVINP2, EXOC7P1, TCHHL1,
IFNA10, ADH5P2, CTD-2335O3.2, R3HDM2P1, RP11-23B7.4, TRPC7, TRIM60P19, GABRG1, OR4V1P, MYH4, KB-1247B1.1, RP11-44N17.2, RP11-420L9.2, ANKRD26P2, CTB-1I21.2, RP11-554L12.3, RP11-10E6.1, AFG3L2P1, RP5-905H7.6, IFNA4, TMEM196, CLEC18B, GS1-54N10.1, OR4P4, CKAP2P1,
MICC, MYL12BP3, OR5M9, RP11-539D10.2, RAC1P6, RBM11P1, RBMY1HP, AC009541.1, CTC-463N11.1, OR4S2, RPL7P40, NRAP, CA7, OR5H2, VN1R69P, CYLC1, CYCSP40, RP11-407P18.1, CTD-2355J17.2, KRT126P, PPP1R3A, PDLIM1P1, OR6C65, RP11-25D10.2, GALNTL6,
XXBAC-BPG637J10.3, HSPD1P3, AC020915.2, OR52S1P, GOLGA8CP, GABRA4, TSPY10, CFHR5, CTC-394G3.1, OR8I2, RP11-471N19.1, CTD-2651C21.3, POM121L8P, ZAN, OR5AQ1P, RP11-68D16.2, RP11-232A1.2, RP11-517A5.6, HTR4, DDX43P2, RP11-392L5.2, CTAGE13P, ECM1P2, TPD52L3, RP5-1193P9.2,
SPPL2C, NENFP3, CACNA1S, GOLGA6C, OR6B2, UGT2B25P, OR10A2, OR4E2, ACTR3BP2, MTND4P34, WBP1LP10, TRIM64, EFL1P2, PRORY, ABCD1P5, ALLC, RP11-420C9.1, RP11-629F19.1, OR9G1, DDX6P1, OR4A15, AL356806.3, NF1P4, NLRP13, RP11-643A5.1,
PSG7, MTCYBP8, ZNF736P3Y, AC092646.1, NWD2, FRG2B, FAM47C, MTND5P3, CTBP2P5, OR51A6P, CUZD1, RP11-578F21.13, SLC35G1, RP11-542E6.3, CTB-49A3.1, TXNDC8, RP11-589F4.2, NOL8P1, RP11-417J1.3, ABCC13, TTC39DP, RP11-707M1.9, CYP11B2, SLC6A5, OR4C14P,
OR11K2P, RP11-769N21.2, AF003529.2, RP11-59E19.3, OR11H6, ZNF285CP, SCN10A, MTND4P9, SSTR2, MGAT4D, CTB-23I7.1, FAM166AP1, ATP5F1AP4, OTOP1, DPP10, CNTN5, CDCP2, OR9G9, RP11-483E23.9, NXPE1, HAPLN4, RP11-25C15.1, AF254982.2, KRTAP9-8, GAPDHP48,
BP-21201H5.1, SPMAP2, SEMA5B, MYCLP2, CLEC18C, OR4A50P, RP11-710N8.3, LARP7P4, OR6C5P, OSBPL9P1, RP11-659P15.2, CLPTM1LP1, TUBBP11, OFD1P12Y, SLC22A2, AC006022.4, AC079355.1, OR5L2, TCP10L3, TECTA, RP11-321E2.8, ADGRA1, OR4A18P, RP11-127H13.1, SLITRK2,
OR5T2, MTCYBP15, MTND5P23, RP11-463J7.1, OR8A3P, MROH2B, PRSS58, OR4C9P, USP17L6P, MEGF10, KRTAP3-4P, DRD5P2, RP11-107P7.2, OR11A1, TNP2, OR6C66P, BSNDP4, CTC-344H19.6, OR4F14P, RP11-335L23.2, DUX4L7, ATP5F1AP10, RP11-521C20.1, KRTAP4-6, RP3-468B3.4,
SCGB1D1, FAF2P1, ANHX, LDHC, CH507-236L23.4, RP3-492P14.2, AC079776.6, SAPCD2P4, OR52P2P, KRTAP12-2, RP11-189G24.2, LIPI, RP13-359K18.1, AC073135.2, RP11-123G9.1, RP11-296C13.1, CSHL1, TUBA3GP, C2orf69P3, RP11-810K23.10, RP11-282M16.1, IGHEP1, RP11-278L15.3, CTD-3187F8.12, RP13-977E11.1,
RP11-603B13.1, ZNF648, POTEA, ICE2P2, RP11-366N18.2, RP11-545A16.3, VN1R70P, RP11-983G14.2, OR52M2P, RP11-61D1.3, AC012075.1, RP11-278L15.4, RPL5P19, CTD-2564P9.3, C7orf33, KRTAP4-2, TRIM43CP, SEPHS1P6, OR52E6, ACSBG1, FAM90A6P, AC007115.3, CTC-235G5.2, BX072566.1, PGAM3P
